Organism: Mus musculus
Source: miEAA, GO Annotations indirect mature

microRNAs (5):
mmu-miR-466m-5p, mmu-miR-466h-5p, mmu-miR-466n-5p, mmu-miR-669m-5p, mmu-miR-466j

microRNA set: negative regulation of timing of anagen (GO:0051886)
